acid phosphatase activity
Rattus norvegicus, Gene Ontology annotations

Catalysis of the reaction: an orthophosphoric monoester + H2O = an alcohol + phosphate, with an acid pH optimum.

Identifier: GO:0003993
Parent terms: is a phosphatase activity
Aspect: molecular function
Evidence codes: IBA biological aspect of ancestor; IDA direct assay; IEA electronic annotation; ISO sequence orthology; TAS traceable author statement

Genes annotated directly (7):
- Acp1 (acid phosphatase 1): enables, IDA PMID:7827101; ISO
- Acp2 (acid phosphatase 2, lysosomal): enables, IDA PMID:11687729; IDA PMID:18690537; IDA PMID:7827101; IEA; 2 more
- Acp3 (acid phosphatase 3): enables, IDA PMID:977936; IEA; IBA; ISO
- Acp4 (acid phosphatase 4): enables, IEA
- Acp5 (acid phosphatase 5, tartrate resistant): enables, IDA PMID:19854170; TAS PMID:8127141; IDA PMID:8195113; IEA; 2 more
- Acp7 (acid phosphatase 7, tartrate resistant): enables, IEA
- Mdp1 (magnesium-dependent phosphatase 1): enables, IBA

Shown not to apply (1):
- Acp1 : enables, ISO
